Organism: Homo sapiens
Source: Enrichr library Descartes Cell Types and Tissue 2021
Set type: marker genes of a cell type
Resource: https://descartes.brotmanbaty.org/bbi/human-gene-expression-during-development/

Genes (66):
- ABCA8 (ATP binding cassette subfamily A member 8)
- ACKR4 (atypical chemokine receptor 4)
- ADAM23 (ADAM metallopeptidase domain 23)
- ADGRB1 (adhesion G protein-coupled receptor B1)
- AIF1L (allograft inflammatory factor 1 like)
- ASB6 (ankyrin repeat and SOCS box containing 6)
- ATP1A2 (ATPase Na+/K+ transporting subunit alpha 2)
- C1orf174 (chromosome 1 open reading frame 174)
- CALHM2 (calcium homeostasis modulator family member 2)
- CCN3 (cellular communication network factor 3)
- CDH19 (cadherin 19)
- CHADL (chondroadherin like)
- CHL1 (cell adhesion molecule L1 like)
- COL20A1 (collagen type XX alpha 1 chain)
- COL5A3 (collagen type V alpha 3 chain)
- CRYAB (crystallin alpha B)
- CRYM (crystallin mu)
- EDNRB (endothelin receptor type B)
- EGFLAM (EGF like, fibronectin type III and laminin G domains)
- EIF2S2P4 (eukaryotic translation initiation factor 2 subunit 2 beta pseudogene 4)
- ELOVL2 (ELOVL fatty acid elongase 2)
- ENTPD2 (ectonucleoside triphosphate diphosphohydrolase 2)
- FAM78B (family with sequence similarity 78 member B)
- GABRA2 (gamma-aminobutyric acid type A receptor subunit alpha2)
- GABRB1 (gamma-aminobutyric acid type A receptor subunit beta1)
- GPER1 (G protein-coupled estrogen receptor 1)
- HEYL (hes related family bHLH transcription factor with YRPW motif like)
- IGSF11 (immunoglobulin superfamily member 11)
- KIRREL3 (kirre like nephrin family adhesion molecule 3)
- KRABD1 (KRAB domain containing 1)
- LDB3 (LIM domain binding 3)
- LDHC (lactate dehydrogenase C)
- LGI4 (leucine rich repeat LGI family member 4)
- LINC01192 (long independently transcribed non-coding RNA 1192)
- MEGF10 (multiple EGF like domains 10)
- MOXD1 (monooxygenase DBH like 1)
- MPZ (myelin protein zero)
- NKAIN2 (sodium/potassium transporting ATPase interacting 2)
- NKAIN3 (sodium/potassium transporting ATPase interacting 3)
- NKAIN4 (sodium/potassium transporting ATPase interacting 4)
- NRBP2 (nuclear receptor binding protein 2)
- NRXN1 (neurexin 1)
- OLFML2A (olfactomedin like 2A)
- PDF (peptide deformylase, mitochondrial)
- PLP1 (proteolipid protein 1)
- PPP1R1C (protein phosphatase 1 regulatory inhibitor subunit 1C)
- PRIMA1 (proline rich membrane anchor 1)
- PTPRZ1 (protein tyrosine phosphatase receptor type Z1)
- RPL18P13 (ribosomal protein L18 pseudogene 13)
- RPL37AP1 (ribosomal protein L37a pseudogene 1)
- S100B (S100 calcium binding protein B)
- SAYSD1 (SAYSVFN motif domain containing 1)
- SLC15A3 (solute carrier family 15 member 3)
- SLC35F1 (solute carrier family 35 member F1)
- SOX10 (SRY-box transcription factor 10)
- SOX2-OT (SOX2 overlapping transcript)
- SOX8 (SRY-box transcription factor 8)
- TFAP2A (transcription factor AP-2 alpha)
- TMEM71 (transmembrane protein 71)
- TSPAN10 (tetraspanin 10)
- TSPAN11 (tetraspanin 11)
- VGLL3 (vestigial like family member 3)
- WDR86 (WD repeat domain 86)
- ZNF536 (zinc finger protein 536)
- ZNF599 (zinc finger protein 599)
- ZSCAN30 (zinc finger and SCAN domain containing 30)

Set: ENS glia in Stomach
